# ZNF75D (zinc finger protein 75D)

Organism: Homo sapiens
Source: ChEA3 tissue library, other lower GI
Content: genes co-expressed with the factor in samples of this tissue

Co-expressed genes (300):
RASA1, SLC35A5, ZBTB1, TENT2, MARCHF7, UBE3A, RC3H2, FHIP2A, MAP4K3, ZNF736, ZNF441, ZNF12, SF3B1, KANSL1L, VPS54, ZNF41, SNX14, ZNF17, RPRD1A, DMTF1, ZMYM2, PAXBP1, SMAD4, UHRF2, MON2,
ALG10B, ZNF655, MFAP3, YTHDC2, RANBP2, ZC3H11A, BTBD1, CHUK, SPAG9, TASOR, ZNF33A, MFN1, ZNF780B, TRIM33, ATF2, NCBP1, PLEKHA8, ATXN7, NFAT5, ATP2C1, ZNF700, CBR4, PPP6R3, PDE6C, MBTD1,
ZNF638, ZBTB11, CEP95, CAPN7, ZFP62, CLK4, MED13, LATS1, LTN1, MAP3K2, BRAF, CEP120, ZBTB44, ZNF28, GABPA, DIS3, WWP1, FBXL3, MAP3K7, WDR26, FBXO3, ZFP28, NHLRC2, RC3H1, MINDY3,
UBA6, PPM1A, PFN1P2, SCFD1, MKLN1, HNRNPU, PDCD6IP, NPEPPS, PCNX4, SOS1, DHX15, RBM12B, RGPD6, SP3, ZNF207, CLOCK, KLHL9, PDS5A, NUFIP2, GGNBP1, PIK3C3, NUDT13, NUP58, PCF11, MYSM1,
PTAR1, ASB4, TNKS2, RPS6KB1, AFF4, RCOR3, AKAP11, TPP2, MATR3, ANGEL2, C2CD5, SACM1L, DDX17, XPO4, SMC6, OSBPL9, SNX13, CDH12P2, CHD1, ZNF248, BRWD3, FAN1, HAUS6, ZNF510, TRAPPC11,
TMED8, FNTA, RSPRY1, RELCH, PEX1, ZNF782, MAP4K5, ATOSA, ZNF224, SS18, PCMTD1, DNAJB14, AP1G1, HBP1, GPCPD1, RNF138, TAS2R20, ZNF107, OGA, EPS15, PHC3, MED23, MSL2, HACE1, COG3,
FBXO11, UBE4A, EPC2, SMARCAD1, TMEM106B, TRAPPC8, RBM26, RMP64, OPA1, ZNF841, ZNF254, N4BP2L2, ATAD1, PUS7L, STRN, PAN3, BNIP2, PRDM10, AGPS, ZC3H7A, TAS2R14, FAM149B1, SHLD2, AGO4, PGM3,
ZNF25, DLG1, POT1, DDHD2, LEMD3, CRYZP1, UBR3, GPBP1, DDX3X, FBXO30, ZDHHC17, HECTD1, UBA3, PJA2, UBN2, RBAK, OGT, USPL1, TOP2B, USP45, IPO11, PPIP5K2, ZNF37BP, PDE7A, UBA5,
PUM2, KTN1, HNRNPLL, TRAPPC13, USP33, RANBP6, MAPK8, PAPOLA, KATNAL1, ADAM10, MTAP, TRIM23, OXR1, RBL2, CUL3, HTRA4, PPP3CB, ITCH, SEPTIN2, TEX35, SLC30A9, MIER3, CH17-258A22.4, PPP4R3A, PRKD3,
GNPDA2, RNF14, ZBTB33, MTFR1, G3BP1, LAMTOR3, RB1CC1, CNOT6, CHIC1, NR1D2, CHML, WDR48, EFCAB13, KLHL12, RBM27, PRKAR1A, MIB1, MCM9, POLR2B, CREB1, CPSF6, DZIP3, LONRF1, ZBTB41, PHF10,
BCLAF1, LECT2, MORC3, RB1, NCKAP1, ARIH1, CCNJ, TIGD7, SMCHD1, STAG2, MTMR7, ZFAND5, BRWD1, EFCAB7, ZMYND11, ZFX, RP11-192M23.1, PRMT3, RICTOR, CH17-64J14.4, NCOA3, ZPBP2, RALGAPB, IBTK, TMEM168,
LARP4, RABGGTB, SCYL2, ATR, PIAS2, CD46, ZNF24, KLHL7, SLC25A24, MIS12, TRMT5, POLI, UBE2D3, TIA1, RASA2, ZNF354C, TCF12, HCFC2, ALG13, TBCEL, RNF152, ZNF654, MOB1A, SIRT1, SMARCA5
